# PD063441

Organism: Homo sapiens
Source: Probes & Drugs

Targets (18):
- MEN1 (menin 1): biochemical pActivity 5.25
- RORC (RAR related orphan receptor C): biochemical pActivity 4.93
- DRD2 (dopamine receptor D2): biochemical pActivity 5.76
- SLC6A3 (solute carrier family 6 member 3): biochemical pActivity 6.17
- SLC6A2 (solute carrier family 6 member 2): biochemical pActivity 5.83
- HTT (huntingtin): biochemical pActivity 4.55
- MAPT (microtubule associated protein tau): biochemical pActivity 4.85
- KMT2A (lysine methyltransferase 2A): biochemical pActivity 5.25
- DRD4 (dopamine receptor D4): biochemical pActivity 6.0
- NFO: biochemical pActivity 5.0
- NPSR1 (neuropeptide S receptor 1): biochemical pActivity 6.5
- SLC6A4 (solute carrier family 6 member 4): biochemical pActivity 5.29
- PMP22 (peripheral myelin protein 22): biochemical pActivity 4.82
- LMNA (lamin A/C): biochemical pActivity 4.95
- DRD3 (dopamine receptor D3): biochemical pActivity 5.27
- CHRM1 (cholinergic receptor muscarinic 1): biochemical pActivity 8.41
- GMNN (geminin DNA replication inhibitor): biochemical pActivity 4.95
- CHRM2 (cholinergic receptor muscarinic 2): biochemical pActivity 7.25
